# nucleotide-sugar metabolic process (GO:0009225)

Organism: Drosophila melanogaster
Source: FlyEnrichr library GO Biological Process 2018
Set type: genes annotated to a Gene Ontology biological process

Genes (15):
FucT6, Gfat1, Gfat2, Gmd, Parg, UGP, Ugt302C1, Ugt35A1, Ugt35B1, Ugt36E1, Ugt36F1, Ugt37A1, Ugt37B1, Ugt37C1, Ugt49B1
